Organism: Rattus norvegicus
Source: Reactome, Enrichment Map gene sets
Note: members projected from human orthologs

Genes (10):
Tnfrsf10b Fas Casp8 Traf2 Cflar Faslg Tradd Fadd Tnfsf10 Ripk1

Pathway: Dimerization of procaspase-8
Identifier: 10183965
